Relations of Homo sapiens RPSAP26 in curated interaction databases, through Pathway Commons

RPSAP26 interacts with TRIM25 (BioGRID) [PMID 29117863].